Organism: Dictyostelium discoideum
Source: Gene Ontology annotations
Aspect: cellular component
Evidence codes: IBA biological aspect of ancestor; IDA direct assay; IEA electronic annotation

Genes annotated directly (6):
- atg1 (ULK family protein kinase): part of, IDA PMID:26246495
- DDB_G0288287 (DUF1649 family protein): part of, IDA PMID:26246495; IBA
- DDB_G0285767 (hypothetical protein): part of, IBA
- DDB_G0278627 (hypothetical protein): part of, IBA
- DDB_G0269162 (hypothetical protein): part of, IDA PMID:26246495; IEA; IBA
- atg17 (autophagy-related protein 17): part of, IBA

GO term: Atg1/ULK1 kinase complex
A protein complex consisting of Atg1 (or Atg1 homologs e.g. ULK1, ULK2 in mammals) and Atg13 along with other proteins that regulate its function (e.g. Atg17 in yeast or RB1CC1(FIP200) in mammals). This complex has serine/threonine protein kinase activity and is involved in autophagosome formation.
Identifier: GO:1990316
Synonyms: ATG1 kinase complex; ATG1-ATG13 complex; ATG1/ULK1 signaling complex; Atg1p signalling complex; autophagy-initiation complex; ULK complex
Parent terms: is a serine/threonine protein kinase complex; part of cytoplasm
